GO term: plus-end-directed microtubule motor activity
Species: Sus scrofa
Database: Gene Ontology annotations
Description: A motor activity that generates movement along a microtubule toward the plus end, driven by ATP hydrolysis.
Identifier: GO:0008574
Synonyms: ATP-dependent microtubule motor activity, plus-end-directed; ATP-dependent plus-end-directed microtubule motor activity; microtubule motor activity, plus-end-directed; plus-end-directed ATP-dependent microtubule motor activity
Parent terms: is a microtubule motor activity
Aspect: molecular function
Evidence codes: IBA biological aspect of ancestor; IEA electronic annotation

Genes annotated directly (2):
- KIF16B (kinesin family member 16B): enables, IBA; IEA
- KIF18A (kinesin family member 18A): enables, IBA; IEA

Genes annotated directly: enables, IBA (8):
A0A287AYW1, KIF11, KIF17, KIF18B, KIF1C, KIF5B, KIF5C, KIFC2

Genes annotated directly: enables, IEA (6):
KIF14 KIF19 KIF1A KIF1B KIF20B KIF21A
